Organism: Drosophila melanogaster
Source: FlyEnrichr library GO Biological Process GeneRIF
Set type: genes linked to the term through PubMed papers that mention both

Genes (15):
alphaTub84B atl cathD dsb Hrs Hsp22 Klp98A Mitf mts mys Rab14 Rab2 S1P stac wash

Set: protein targeting to lysosome (GO:0006622)
